# ATP generation from poly-ADP-D-ribose (GO:1990966)

Organism: Mus musculus
Source: miEAA, GO Annotations indirect mature

microRNAs (12):
- mmu-miR-1901
- mmu-miR-19b-3p
- mmu-miR-301b-3p
- mmu-miR-3089-5p
- mmu-miR-466f-3p
- mmu-miR-466q
- mmu-miR-467f
- mmu-miR-5106
- mmu-miR-669c-3p
- mmu-miR-742-3p
- mmu-miR-7a-5p
- mmu-miR-7b-5p
